RXRA (Homo sapiens): relations recorded in curated interaction databases

RXRA interacts with ACVR1 (HPRD) [PMID 9267036]; ACVR1B (BioGRID) [PMID 21988832]; ALOX15B (BioGRID) [PMID 15698583]; ARID5A (IntAct/BioGRID) [PMID 15941852]; ATF1 (BioGRID) [PMID 9440806]; BCL3 (BioGRID/HPRD) [PMID 9812988]; BHLHE40 (IntAct/BioGRID) [PMID 19786558, 29234281]; BHLHE41 (BioGRID) [PMID 19786558]; BMAL1 (BioGRID) [PMID 11439184]; BRD4 (BioGRID) [PMID 32416067]; BRD8 (BioGRID/HPRD) [PMID 10517671]; CALM1 (BioGRID) [PMID 27684187]; CALM2 (BioGRID) [PMID 27684187]; CALM3 (BioGRID) [PMID 27684187]; CAPZA1 (BioGRID) [PMID 27684187]; CASP2 (IntAct/BioGRID) [PMID 21900206]; CASTOR1 (BioGRID) [PMID 33961781]; CASTOR2 (BioGRID) [PMID 33961781]; CHD9 (BioGRID/HPRD) [PMID 16554032]; CLOCK (BioGRID) [PMID 11439184]; CNOT1 (IntAct/BioGRID/HPRD) [PMID 16778766]; COPS2 (HPRD) [PMID 7776974]; CREBBP (BIND/BioGRID/HPRD) [PMID 8616895, 15056000, 20207472]; CSNK2B (IntAct/BioGRID) [PMID 21900206]; CTCF (BioGRID) [PMID 20404925].
RXRA interacts with CTNNB1 (IntAct/BioGRID/HPRD) [PMID 12771132, 25241761, 27684187]; CTSL (BioGRID/HPRD) [PMID 9837884, 9918848]; DNMT3L (BioGRID) [PMID 24952347]; DNTTIP2 (BioGRID/HPRD) [PMID 15047147]; EDF1 (IntAct/BioGRID/HPRD) [PMID 12040021]; EMD (BioGRID) [PMID 27684187]; EP300 (BioGRID) [PMID 17761950]; EPHX2 (BioGRID) [PMID 10082530]; ESR1 (BioGRID/HPRD) [PMID 9717844, 23403292]; ESRRA (BioGRID) [PMID 12522104]; FGFR1 (BioGRID) [PMID 22539306]; FUS (IntAct/BioGRID/HPRD) [PMID 9440806, 32814053]; GADD45A (IntAct/BioGRID/HPRD) [PMID 10872826, 21900206]; GADD45G (BioGRID/HPRD) [PMID 10872826]; GATA2 (HPRD) [PMID 15254248]; GK (BioGRID) [PMID 21988832]; GRIP1 (BioGRID) [PMID 11027271]; GSK3B (IntAct/BioGRID) [PMID 21900206]; HDAC3 (BioGRID) [PMID 12943985]; HDAC4 (BioGRID) [PMID 12943985]; HMGA1 (HPRD) [PMID 10428836]; HNRNPL (BioGRID) [PMID 28611215]; HSPA9 (BioGRID) [PMID 22022577]; IFNA8 (IntAct) [PMID 33179750]; IGFBP3 (BioGRID/HPRD) [PMID 10874028].
RXRA interacts with IL12B (IntAct) [PMID 21310195]; IL20 (IntAct) [PMID 33179750]; IL25 (IntAct) [PMID 33179750]; IL31 (IntAct) [PMID 33179750]; IL32 (BIND) [PMID 15604093]; ITGB1 (BioGRID) [PMID 35831314]; ITGB3BP (BioGRID/HPRD) [PMID 10490654]; ITGB4 (BioGRID) [PMID 35831314]; JAZF1 (BioGRID) [PMID 15302918]; JMJD1C (HPRD) [PMID 7776974]; KIF1A (BioGRID/HPRD) [PMID 15604093]; KLF5 (BioGRID) [PMID 16224062]; LMNB1 (BioGRID) [PMID 27684187]; LRRFIP2 (BioGRID) [PMID 33961781]; MAPK1 (BioGRID/HPRD) [PMID 12048211, 20371703]; MAPK3 (BioGRID) [PMID 20371703]; MAPK7 (HPRD) [PMID 12048211]; MATR3 (BioGRID) [PMID 27684187]; MCCC2 (BioGRID) [PMID 35831314]; MECR (HPRD) [PMID 9795230]; MED1 (IntAct/DIP/BioGRID/HPRD) [PMID 9653119, 10935544, 11027271, 11438648, 15863722, 21478865]; MED23 (BioGRID) [PMID 35831314]; MED24 (BioGRID/HPRD) [PMID 9653119]; MED25 (IntAct/BioGRID/HPRD) [PMID 17641689]; MEF2D (BioGRID) [PMID 35831314].
RXRA interacts with MIOS (BioGRID) [PMID 33961781]; MIPEP (BioGRID) [PMID 35831314]; MPG (BIND/HPRD) [PMID 14761960]; MYH9 (BioGRID) [PMID 27684187]; MYOD1 (BioGRID/HPRD) [PMID 9692544]; NCOA1 (BIND/IntAct/DIP/BioGRID/HPRD) [PMID 7481822, 9121466, 9171239, 10082574, 10454579, 10517671 and 17 more]; NCOA2 (BIND/IntAct/DIP/BioGRID/HPRD) [PMID 9430642, 9920895, 10835357, 11514567, 11851396, 11981034 and 4 more]; NCOA3 (BIND/BioGRID/HPRD) [PMID 9267036, 9346901, 11027271, 11851396, 15863722]; NCOA4 (BIND/BioGRID/HPRD) [PMID 10347167]; NCOA6 (IntAct/BioGRID/HPRD) [PMID 10567404, 10681503, 10866662, 11158331, 11773444, 14578865]; NCOR1 (BioGRID) [PMID 11124027, 11903058, 15116119]; NCOR2 (BIND/IntAct/BioGRID/HPRD) [PMID 9415406, 9605924, 9878542, 10082574, 11259580, 12665583 and 1 more]; NFKB1 (BioGRID/HPRD) [PMID 10075655]; NFKBIB (BioGRID/HPRD) [PMID 9452433]; NONO (BioGRID) [PMID 27684187]; NPAS2 (BioGRID/HPRD) [PMID 11439184]; NPM1 (BioGRID) [PMID 1314167, 7705655, 9121466, 9415406, 9582446, 12052862 and 11 more]; NR0B2 (BioGRID/HPRD) [PMID 10594021, 12198243, 21988832]; NR1H2 (BIND/IntAct/DIP/BioGRID/HPRD) [PMID 7760852, 15604093, 15722453, 20211142, 24561505]; NR1H3 (BIND/IntAct/BioGRID/HPRD) [PMID 8621574, 9013544, 15604093, 15722453, 16107141, 20682316]; NR1H4 (BIND/BioGRID/HPRD) [PMID 7760852, 14592980, 19883617]; NR1I2 (BIND/IntAct/BioGRID/HPRD) [PMID 9727070, 15604093, 22976785, 23160820, 23602807, 26855179]; NR1I3 (BIND/BioGRID/HPRD) [PMID 8114692, 12130689, 15610733, 15610735, 15888456, 19682433]; NR2E3 (BioGRID) [PMID 10611353]; NR2F1 (HPRD) [PMID 1311101].
RXRA interacts with NR2F6 (BioGRID) [PMID 10318855]; NR3C2 (BioGRID) [PMID 21988832]; NR4A1 (BioGRID) [PMID 7705655, 14980220, 17761950]; NR4A2 (BIND/BioGRID/HPRD) [PMID 7705655, 7758108, 15604093]; NRBF2 (BioGRID/HPRD) [PMID 10786636]; NRIP1 (BioGRID/HPRD) [PMID 8887632, 12549917]; NSD1 (BioGRID/HPRD) [PMID 9628876, 23975195]; NT5DC3 (BioGRID) [PMID 35831314]; PARP1 (HPRD) [PMID 10082530]; PIK3R1 (IntAct/BioGRID) [PMID 20541701]; PKM (IntAct) [PMID 24606918]; PLK1 (IntAct/BioGRID) [PMID 21900206]; PML (BioGRID) [PMID 1314167, 7705655, 9121466, 9415406, 9582446, 10610177 and 12 more]; PNRC2 (IntAct) [PMID 11574675]; POLR2A (BioGRID) [PMID 15863722]; POU2F1 (BioGRID/HPRD) [PMID 10383413, 10480874, 35831314]; POU2F2 (BioGRID) [PMID 10383413]; PPARA (DIP/BioGRID/HPRD) [PMID 7760852, 10195690, 12562861, 15888456, 22205725, 23711995 and 1 more]; PPARD (BIND/BioGRID/HPRD) [PMID 15604093, 15888456, 19756148, 22205725, 34081964]; PPARG (BIND/IntAct/DIP/BioGRID/HPRD) [PMID 7838715, 9065481, 9121466, 9568716, 10854698, 10882139 and 32 more]; PPARGC1A (IntAct/BioGRID/HPRD) [PMID 11714715, 12522104]; PPP5C (BioGRID) [PMID 35831314]; PRKD2 (BIND/IntAct/BioGRID) [PMID 15231748]; PRMT2 (BIND/IntAct/HPRD) [PMID 12039952]; PSMC3IP (HPRD) [PMID 11739747].
RXRA interacts with PSMC5 (BioGRID/HPRD) [PMID 7870181, 8598193, 8603043]; RAC3 (IntAct/DIP) [PMID 17947383]; RAD54L2 (BioGRID) [PMID 19692572]; RARA (BIND/IntAct/DIP/BioGRID/HPRD) [PMID 1314167, 7705655, 7760852, 8616895, 9121466, 9415406 and 18 more]; RARB (BioGRID/HPRD) [PMID 7565739, 15528208, 22022577]; RARG (BIND/BioGRID/HPRD) [PMID 9083083, 15604093]; RELA (IntAct/BioGRID/HPRD) [PMID 10075655, 16608838, 25241761]; REPS1 (BioGRID) [PMID 27684187]; RIPK1 (BioGRID) [PMID 35831314]; RNF8 (BioGRID/HPRD) [PMID 14981089]; RNMT (BioGRID) [PMID 35831314]; ROBO4 (BioGRID) [PMID 14761960]; RPS6KA6 (IntAct/BioGRID) [PMID 21900206]; RXRG (IntAct/BioGRID) [PMID 28514442, 33961781]; SFPQ (IntAct) [PMID 11259580]; SIN3A (IntAct) [PMID 11259580]; SIRT1 (IntAct) [PMID 17936707]; SMAD2 (BIND/IntAct/BioGRID/HPRD) [PMID 15231748]; SMARCA4 (BioGRID) [PMID 15774904]; SMARCB1 (IntAct/BioGRID) [PMID 27229929]; SMARCD1 (HPRD) [PMID 14698202]; SMARCD3 (BioGRID/HPRD) [PMID 14701856, 17363140]; SMN1 (IntAct/BioGRID) [PMID 21900206]; SMN2 (IntAct/BioGRID) [PMID 21900206]; SNW1 (BioGRID/HPRD) [PMID 11514567].
RXRA interacts with SP1 (BioGRID/HPRD) [PMID 10361124, 18270252]; SQSTM1 (IntAct/BioGRID) [PMID 27684187, 27728806]; SRC (BioGRID/HPRD) [PMID 15116119, 15140878]; SRF (BioGRID/HPRD) [PMID 11641790]; STAT1 (IntAct/BioGRID) [PMID 21988832]; STAT3 (BioGRID) [PMID 35831314]; TADA3 (BioGRID/HPRD) [PMID 12235159]; TAF11 (HPRD) [PMID 8670810]; TAF1B (BioGRID) [PMID 12511607]; TBP (BioGRID/HPRD) [PMID 7667283]; TDG (BioGRID/HPRD) [PMID 12874288]; THRA (BIND/BioGRID/HPRD) [PMID 1314167, 1331778, 7746322, 11117530, 15604093, 19422879]; THRB (BIND/IntAct/BioGRID/HPRD) [PMID 7746322, 9162076, 9171239, 9368056, 9415406, 9582446 and 3 more]; TK1 (IntAct/BioGRID) [PMID 21900206]; TMPRSS3 (IntAct/BioGRID/HPRD) [PMID 16169070]; TPM3 (BioGRID) [PMID 27684187]; TRADD (BioGRID) [PMID 35831314]; TRAF2 (BioGRID) [PMID 25795708]; TRAF6 (BioGRID) [PMID 30931933]; TRIM24 (BioGRID/HPRD) [PMID 8598193, 9115274, 11851396]; TRIM25 (BioGRID) [PMID 29117863]; TRIM32 (BioGRID) [PMID 21984809]; TRIP10 (HPRD) [PMID 7776974]; TRIP4 (BioGRID/HPRD) [PMID 7776974, 10454579]; UBE2I (BioGRID) [PMID 19692572].
RXRA interacts with UBQLN4 (IntAct/BioGRID/HPRD) [PMID 16169070]; VCP (BioGRID) [PMID 31700049]; VDR (BIND/IntAct/DIP/BioGRID/HPRD) [PMID 9632709, 10037600, 10224118, 10733574, 11075811, 11124027 and 24 more]; XRCC6 (BioGRID) [PMID 27684187]; ZBTB16 (IntAct/BioGRID/HPRD) [PMID 8622986, 25241761]; ZDHHC18 (BioGRID) [PMID 30658672]; ZDHHC23 (BioGRID) [PMID 30658672]; ZNF423 (IntAct) [PMID 19345331]; ZNHIT3 (HPRD) [PMID 7776974].
RXRA is in a complex with CREBBP (CORUM) [PMID 8616895]; NCOA1 (IntAct) [PMID 9430642, 14681455, 19917671, 20682316, 21049972]; NCOA2 (IntAct) [PMID 11981034, 14681455, 17947383, 20063036, 21049972, 21152046 and 3 more]; NR1H2 (IntAct) [PMID 14681455, 16107141, 18800767, 25271621]; NR1H3 (IntAct) [PMID 7744246, 14681455, 16107141, 18800767, 19167885, 25271621]; NR1I2 (IntAct) [PMID 14681455, 23602807]; RARA (IntAct/CORUM) [PMID 8616895, 10698945, 14681455, 21152046]; THRA (IntAct) [PMID 14681455, 21804933, 22474364]; THRB (IntAct) [PMID 1310350, 7746322, 14681455, 21804933]; VDR (IntAct) [PMID 8164684, 14681455, 15225774, 20171278, 22179700, 24466413 and 1 more].